tRNA-specific adenosine-34 deaminase activity
Schizosaccharomyces pombe, Gene Ontology annotations

Catalysis of the reaction: adenosine34 in tRNA + H2O + H+ = inosine34 in tRNA + NH4+.

Identifier: GO:0052717
Synonyms: tRNA(Ala)-A34 deaminase activity
Parent terms: is a tRNA-specific adenosine deaminase activity
Aspect: molecular function
Evidence codes: IBA biological aspect of ancestor; IDA direct assay; IEA electronic annotation; ISS sequence or structural similarity; NAS non-traceable author statement

Genes annotated directly (1):
- tad2 (tRNA specific adenosine-34 deaminase subunit Tad2): enables, IDA PMID:17875641; IEA; ISS; IBA

Shown not to apply (1):
- tad3 (tRNA-specific adenosine deaminase subunit Tad3): enables, IDA PMID:17875641

Complexes and other annotated entities (1):
- tRNA-specific adenosine-34 deaminase complex: enables, NAS PMID:17875641
